# pyrithione

Organism: Homo sapiens
Source: DrugCentral

Targets (15):
- CA12 (carbonic anhydrase 12): pKi 5.27; enzyme
- CA3 (carbonic anhydrase 3): pKi 5.79; enzyme
- LOXL4 (lysyl oxidase like 4): pIC50 4.82; enzyme
- CA5B (carbonic anhydrase 5B): pKi 5.45; enzyme
- CA14 (carbonic anhydrase 14): pKi 5.54; enzyme
- CA4 (carbonic anhydrase 4): pKi 5.21; enzyme
- GFER (growth factor, augmenter of liver regeneration): pAC50 6.36; enzyme
- CA6 (carbonic anhydrase 6): pKi 5.62; enzyme
- LOXL2 (lysyl oxidase like 2): pIC50 4.75; enzyme
- CA13 (carbonic anhydrase 13): pKi 5.38; enzyme
- CA9 (carbonic anhydrase 9): pKi 5.76; enzyme
- CA7 (carbonic anhydrase 7): pKi 5.11; enzyme
- LOX (lysyl oxidase): pIC50 4.48; enzyme
- CA5A (carbonic anhydrase 5A): pKi 5.29; enzyme
- LOXL3 (lysyl oxidase like 3): pIC50 4.92; enzyme
